TCF7L2 (Homo sapiens): relations recorded in curated interaction databases

TCF7L2 interacts with ACTMAP (IntAct/BioGRID) [PMID 32296183]; ALG13 (BioGRID) [PMID 29395067]; AMZ1 (BioGRID) [PMID 33961781]; ANP32B (IntAct/BioGRID) [PMID 30833792]; ANTXR2 (IntAct) [PMID 20711500]; AR (BioGRID) [PMID 12799378]; ATF1 (BioGRID) [PMID 16230076]; ATF2 (BIND) [PMID 15546613]; ATG7 (BioGRID) [PMID 33961781]; B4GALT2 (BioGRID) [PMID 33961781]; BCAT1 (BioGRID) [PMID 33961781]; BCL9 (IntAct) [PMID 17052462]; BPIFA1 (IntAct/BioGRID) [PMID 32296183]; BTF3 (BioGRID) [PMID 33644029]; CABIN1 (IntAct/BioGRID) [PMID 30833792]; CBX3 (IntAct/BioGRID) [PMID 30833792]; CBX6 (BioGRID) [PMID 33961781]; CCNG2 (BioGRID) [PMID 27107012]; CDC73 (BioGRID) [PMID 16630820]; CEBPZ (IntAct/BioGRID) [PMID 30833792]; CENPB (IntAct/BioGRID) [PMID 30833792]; CHD4 (IntAct/BioGRID) [PMID 30833792]; CIAO2A (BioGRID) [PMID 33961781]; CIB2 (BioGRID) [PMID 33961781]; CLASRP (BioGRID) [PMID 33961781].
TCF7L2 interacts with CLEC11A (BioGRID) [PMID 33961781]; CLTA (IntAct/BioGRID) [PMID 30833792]; CLTC (IntAct/BioGRID) [PMID 30833792]; CLU (BIND) [PMID 16007074]; CNFN (IntAct/BioGRID) [PMID 32296183]; CNGB3 (BIND) [PMID 16007074]; CRX (IntAct/BioGRID) [PMID 32296183]; CRYBA4 (BioGRID) [PMID 33961781]; CRYBB3 (BioGRID) [PMID 33961781]; CSNK2A1 (HPRD) [PMID 11711551]; CSNK2A2 (IntAct/BioGRID/HPRD) [PMID 11711551, 30833792]; CSNK2A3 (IntAct) [PMID 30833792]; CSNK2B (IntAct/BioGRID) [PMID 30833792]; CTBP1 (BIND/BioGRID) [PMID 12711682, 15525529, 26350900]; CTBP2 (BioGRID) [PMID 30585266]; CTNNA1 (IntAct/BioGRID) [PMID 30833792]; CTNNA2 (IntAct/BioGRID) [PMID 30833792]; CTNNB1 (BIND/IntAct/DIP/BioGRID/HPRD) [PMID 11713475, 11713476, 15294866, 15525529, 15592430, 15829968 and 29 more]; CUX1 (IntAct/BioGRID) [PMID 30833792]; CYSRT1 (IntAct/BioGRID) [PMID 32296183]; D2HGDH (BioGRID) [PMID 33961781]; DAP3 (IntAct/BioGRID) [PMID 30833792]; DAXX (IntAct/BioGRID/HPRD) [PMID 16569639, 19563778]; DAZAP2 (BioGRID) [PMID 19304756]; DEK (IntAct/BioGRID) [PMID 30833792].
TCF7L2 interacts with DICER1 (IntAct/BioGRID) [PMID 30833792]; DLAT (BioGRID) [PMID 27684187]; E2F1 (BIND) [PMID 10766737, 11799067]; E2F3 (BIND/IntAct) [PMID 10766737, 22157815]; E2F4 (BIND) [PMID 10766737, 11799067, 15525513, 15782160]; EBAG9 (BIND) [PMID 16007074]; EEF1AKMT3 (BioGRID) [PMID 33961781]; ELAVL1 (BioGRID) [PMID 19322201]; ELK3 (IntAct/BioGRID) [PMID 35140242]; EMD (IntAct/BioGRID) [PMID 30833792]; ENPP2 (BIND) [PMID 16007074]; EP300 (BioGRID/HPRD) [PMID 12861022, 17050667]; ERG (IntAct/BioGRID) [PMID 35140242]; EWSR1 (BioGRID) [PMID 27684187]; EXT1 (BIND) [PMID 16007074]; FAM168B (IntAct/BioGRID) [PMID 32296183]; FBLN1 (BioGRID) [PMID 21988832]; FBXL9P (BioGRID) [PMID 33961781]; FBXW7 (BioGRID) [PMID 35880246]; FEV (IntAct/BioGRID) [PMID 35140242]; FGFR1 (BIND) [PMID 16007074]; FHIP1B (IntAct) [PMID 34882091]; FOXA2 (BioGRID) [PMID 22951069]; FOXF2 (BioGRID) [PMID 33961781]; FOXI1 (IntAct/BioGRID) [PMID 35140242].
TCF7L2 interacts with FOXL1 (IntAct/BioGRID) [PMID 35140242]; FOXM1 (IntAct) [PMID 22014570]; FUS (BioGRID) [PMID 16230076]; FYCO1 (BioGRID) [PMID 33961781]; GATA2 (IntAct/BioGRID) [PMID 35140242]; GATA3 (IntAct/BioGRID) [PMID 22951069, 35140242]; GCM1 (IntAct/BioGRID) [PMID 35140242]; GOLGA2 (IntAct) [PMID 32296183]; GRHL1 (IntAct) [PMID 35013237]; GTF2E2 (BIND) [PMID 16007074]; H3-3A (BioGRID) [PMID 36089195]; H3-3B (BioGRID) [PMID 36089195]; H4C1 (BioGRID) [PMID 30804502]; H4C11 (BioGRID) [PMID 30804502]; H4C12 (BioGRID) [PMID 30804502]; H4C13 (BioGRID) [PMID 30804502]; H4C14 (BioGRID) [PMID 30804502]; H4C15 (BioGRID) [PMID 30804502]; H4C16 (BioGRID) [PMID 30804502]; H4C2 (BioGRID) [PMID 30804502]; H4C3 (BioGRID) [PMID 30804502]; H4C4 (BioGRID) [PMID 30804502]; H4C5 (BioGRID) [PMID 30804502]; H4C6 (BioGRID) [PMID 30804502]; H4C8 (BioGRID) [PMID 30804502].
TCF7L2 interacts with H4C9 (BioGRID) [PMID 30804502]; HADHB (IntAct/BioGRID) [PMID 30833792]; HBP1 (BioGRID) [PMID 11500377]; HERPUD1 (BIND) [PMID 16007074]; HES6 (BioGRID) [PMID 33961781]; HEY1 (BIND) [PMID 16007074]; HIC1 (IntAct/BioGRID) [PMID 16724116]; HIRA (IntAct/BioGRID) [PMID 30833792]; HLTF (IntAct/BioGRID) [PMID 30833792]; HMGB1 (IntAct/BioGRID) [PMID 30833792]; HNF1A (IntAct/BioGRID) [PMID 35140242]; HNF1B (IntAct/BioGRID) [PMID 35140242]; HNF4A (BIND/IntAct/BioGRID) [PMID 14988562, 22951069, 35140242]; HNRNPL (BioGRID) [PMID 28611215]; HSD17B10 (IntAct/BioGRID) [PMID 30833792]; HSPA4 (IntAct/BioGRID) [PMID 30833792]; HSPA4L (IntAct/BioGRID) [PMID 30833792]; HSPB8 (BioGRID) [PMID 33961781]; IKZF5 (IntAct/BioGRID) [PMID 28514442, 33961781]; INF2 (BioGRID) [PMID 33961781]; INTS11 (IntAct/BioGRID) [PMID 32296183]; JRK (IntAct) [PMID 21399610]; JUN (BIND) [PMID 15546613, 16007074]; JUP (BIND/IntAct/BioGRID/HPRD) [PMID 11711551, 11713476, 32296183]; KAT5 (BIND) [PMID 15829968].
TCF7L2 interacts with KCNE4 (IntAct/BioGRID) [PMID 27107012]; KCTD12 (IntAct/BioGRID) [PMID 30833792]; KLF15 (IntAct/BioGRID) [PMID 35016035, 35140242]; KLF16 (IntAct/BioGRID) [PMID 35140242]; KLF3 (IntAct/BioGRID) [PMID 35140242]; KLF5 (IntAct/BioGRID) [PMID 35140242]; KLF8 (IntAct/BioGRID) [PMID 35140242]; KMT5A (BioGRID) [PMID 21282610]; KRTAP19-5 (IntAct/BioGRID) [PMID 32296183]; KRTAP19-7 (IntAct/BioGRID) [PMID 32296183]; KRTAP21-2 (IntAct/BioGRID) [PMID 32296183]; KRTAP6-1 (IntAct/BioGRID) [PMID 32296183]; KRTAP6-2 (IntAct/BioGRID) [PMID 32296183]; KRTAP6-3 (BioGRID) [PMID 32296183]; KRTAP7-1 (IntAct/BioGRID) [PMID 32296183]; KTN1 (IntAct/BioGRID) [PMID 30833792]; LEF1 (BioGRID) [PMID 24748645]; LEMD2 (IntAct/BioGRID) [PMID 30833792]; LHX1 (IntAct/BioGRID) [PMID 35140242]; LIFR (IntAct/BioGRID) [PMID 30833792]; LIG3 (IntAct/BioGRID) [PMID 30833792]; LYAR (IntAct/BioGRID) [PMID 30833792]; LYPD4 (BioGRID) [PMID 33961781]; MAD2L2 (BioGRID) [PMID 19443654]; MAP7D1 (IntAct/BioGRID) [PMID 30833792].
TCF7L2 interacts with MAZ (IntAct/BioGRID) [PMID 30833792]; MBD2 (BIND) [PMID 14633992]; MBD3 (BIND) [PMID 14633992]; MDC1 (IntAct/BioGRID) [PMID 30833792]; MEN1 (BioGRID) [PMID 19074834]; MLST8 (BioGRID) [PMID 33961781]; MRPL19 (BIND) [PMID 15377999]; MRPS10 (IntAct/BioGRID) [PMID 30833792]; MRPS11 (IntAct/BioGRID) [PMID 30833792]; MRPS15 (IntAct/BioGRID) [PMID 30833792]; MRPS16 (IntAct/BioGRID) [PMID 30833792]; MRPS18C (IntAct/BioGRID) [PMID 30833792]; MRPS2 (IntAct/BioGRID) [PMID 30833792]; MRPS21 (IntAct/BioGRID) [PMID 30833792]; MRPS22 (IntAct/BioGRID) [PMID 30833792]; MRPS27 (IntAct/BioGRID) [PMID 30833792]; MRPS31 (IntAct/BioGRID) [PMID 30833792]; MRPS33 (IntAct/BioGRID) [PMID 30833792]; MRPS34 (IntAct/BioGRID) [PMID 30833792]; MRPS35 (IntAct/BioGRID) [PMID 30833792]; MRPS5 (IntAct/BioGRID) [PMID 30833792]; MRPS6 (IntAct/BioGRID) [PMID 30833792]; MRPS7 (IntAct/BioGRID) [PMID 30833792]; MRPS9 (IntAct/BioGRID) [PMID 30833792]; MRTO4 (IntAct/BioGRID) [PMID 30833792].
TCF7L2 interacts with MSX2 (IntAct/BioGRID) [PMID 32296183]; MTA2 (IntAct/BioGRID) [PMID 30833792]; MTUS1 (BIND) [PMID 16007074]; MYC (BIND) [PMID 16007074]; MYOD1 (IntAct/BioGRID) [PMID 35140242]; NAAA (BioGRID) [PMID 33961781]; NFIA (IntAct/BioGRID) [PMID 35140242]; NFIC (IntAct/BioGRID) [PMID 35140242]; NFIX (IntAct/BioGRID) [PMID 35140242]; NIP7 (IntAct/BioGRID) [PMID 30833792]; NKX2-1 (BioGRID) [PMID 28192407]; NLK (BioGRID) [PMID 12556497]; NPAS1 (BioGRID) [PMID 33961781]; NPM3 (IntAct/BioGRID) [PMID 30833792]; NRF1 (BIND) [PMID 15525513]; NUMA1 (BioGRID) [PMID 27684187]; NUP35 (BioGRID) [PMID 32344865]; PARP1 (IntAct/BioGRID) [PMID 17283121, 27684187, 30833792]; PARP2 (IntAct/BioGRID) [PMID 30833792]; PAX6 (IntAct/BioGRID) [PMID 35140242]; PAX7 (IntAct/BioGRID) [PMID 35140242]; PBK (BIND) [PMID 16007074]; PDCD6 (IntAct/BioGRID) [PMID 30833792]; PELP1 (IntAct/BioGRID) [PMID 30833792]; PENK (BIND) [PMID 16007074].
TCF7L2 interacts with PES1 (IntAct/BioGRID) [PMID 30833792]; PLEKHB1 (IntAct) [PMID 32296183]; PLEKHG7 (BioGRID) [PMID 33961781]; PLIN3 (IntAct/BioGRID) [PMID 30833792]; PML (BioGRID) [PMID 22155184]; PPARD (BioGRID) [PMID 33961781]; PRDM1 (IntAct/BioGRID) [PMID 35140242]; PRDX4 (IntAct/BioGRID) [PMID 30833792]; PRKAB2 (IntAct/BioGRID) [PMID 32296183]; PRKDC (IntAct/BioGRID) [PMID 30833792]; PRMT6 (IntAct/BioGRID) [PMID 28514442, 33961781]; PRPF3 (IntAct/BioGRID) [PMID 30833792]; PRR20A (BioGRID) [PMID 32296183]; PRR20B (BioGRID) [PMID 32296183]; PRR20C (BioGRID) [PMID 32296183]; PRR20D (IntAct/BioGRID) [PMID 32296183]; PRR20E (BioGRID) [PMID 32296183]; PSCA (BIND) [PMID 16007074]; PSEN1 (BioGRID/HPRD) [PMID 11504726]; PSIP1 (IntAct/BioGRID) [PMID 30833792]; PSMA3 (BioGRID) [PMID 21988832]; PTCD3 (IntAct/BioGRID) [PMID 30833792]; PTGES3 (IntAct/BioGRID) [PMID 30833792]; PUDP (BioGRID) [PMID 33961781]; PVT1 (BIND) [PMID 16007074].
TCF7L2 interacts with RAC1 (BIND) [PMID 15377999]; RANGAP1 (IntAct/BioGRID) [PMID 30833792]; RBBP4 (IntAct/BioGRID) [PMID 30833792]; RBL2 (BIND) [PMID 15525513]; RBPMS (IntAct/BioGRID) [PMID 27107012]; RFC2 (IntAct/BioGRID) [PMID 30833792]; RFXANK (BioGRID) [PMID 33961781]; RIGI (BioGRID) [PMID 32513696]; RNF138 (BioGRID) [PMID 16714285]; RNF4 (BioGRID) [PMID 29180619]; RNF43 (BioGRID) [PMID 26350900, 32103169]; RPA1 (IntAct/BioGRID) [PMID 30833792]; RPA2 (IntAct/BioGRID) [PMID 30833792]; RPA3 (IntAct/BioGRID) [PMID 30833792]; RRM2B (BIND) [PMID 16007074]; RUNX3 (IntAct) [PMID 18772112]; RUVBL2 (BIND) [PMID 15829968]; SCARA5 (BIND) [PMID 16007074]; SENP3 (BioGRID) [PMID 33961781]; SERPINB13 (BIND) [PMID 15829968]; SF3B3 (BioGRID) [PMID 33961781]; SMAD7 (BioGRID) [PMID 15684397]; SMARCA1 (IntAct) [PMID 30833792]; SMUG1 (IntAct/BioGRID) [PMID 32296183]; SNRPA1 (IntAct/BioGRID) [PMID 30833792].
TCF7L2 interacts with SOAT1 (IntAct/BioGRID) [PMID 30833792]; SOHLH1 (BioGRID) [PMID 33961781]; SOX2 (BioGRID) [PMID 28794006]; SOX7 (IntAct) [PMID 35016035]; SP7 (IntAct/BioGRID) [PMID 35140242]; SRF (IntAct) [PMID 35016035]; SRSF7 (IntAct/BioGRID) [PMID 30833792]; SSBP1 (IntAct/BioGRID) [PMID 30833792]; STAR (BIND) [PMID 16007074]; STUB1 (IntAct/BioGRID) [PMID 30833792]; SULT1C4 (BioGRID) [PMID 33961781]; SUPT16H (IntAct/BioGRID) [PMID 30833792]; TAF1 (BIND) [PMID 15988478]; TBP (IntAct/BioGRID) [PMID 30833792]; TBR1 (IntAct/BioGRID) [PMID 35140242]; TBXT (IntAct/BioGRID) [PMID 35140242]; TEAD1 (IntAct/BioGRID) [PMID 35140242]; TFPT (BioGRID) [PMID 33961781]; TGIF1 (IntAct) [PMID 25873176]; TIMM13 (IntAct/BioGRID) [PMID 30833792]; TIMM8A (IntAct/BioGRID) [PMID 30833792]; TIMM8B (IntAct/BioGRID) [PMID 30833792]; TJP1 (BioGRID) [PMID 27684187]; TLE3 (BioGRID) [PMID 22304967, 37689310]; TLE5 (IntAct/BioGRID) [PMID 32296183].
TCF7L2 interacts with TLX1 (IntAct/BioGRID) [PMID 35140242]; TLX3 (IntAct/BioGRID) [PMID 35140242]; TMPO (IntAct/BioGRID) [PMID 30833792]; TNFRSF10B (BIND) [PMID 16007074]; TNFSF4 (IntAct) [PMID 33179750]; TNIK (IntAct) [PMID 19816403]; TP53INP1 (BIND) [PMID 16007074]; TP63 (BIND) [PMID 15944736]; TRAF1 (IntAct/BioGRID) [PMID 32296183]; TRIM27 (IntAct/BioGRID) [PMID 30833792]; TRIM35 (BioGRID) [PMID 33961781]; TRIM55 (BIND) [PMID 16007074]; TRMT10C (IntAct/BioGRID) [PMID 30833792]; TRMT61A (BioGRID) [PMID 33961781]; TRMU (BioGRID) [PMID 33961781]; TSC1 (IntAct/BioGRID) [PMID 32296183]; UBE2I (IntAct/BioGRID) [PMID 21988832, 23395904]; UBE2L6 (BioGRID) [PMID 27684187]; UBN1 (IntAct/BioGRID) [PMID 30833792]; UBN2 (IntAct/BioGRID) [PMID 30833792]; UBR5 (BioGRID) [PMID 28689657]; UBTF (IntAct/BioGRID) [PMID 30833792]; UBXN6 (BioGRID) [PMID 33961781]; UFSP1 (IntAct/BioGRID) [PMID 32296183]; UHRF2 (BioGRID) [PMID 27114453].
TCF7L2 interacts with URB1 (IntAct/BioGRID) [PMID 30833792]; USP28 (BioGRID) [PMID 35880246]; USP4 (BioGRID) [PMID 20141612]; USP7 (IntAct/BioGRID) [PMID 30833792]; VRK3 (IntAct/BioGRID) [PMID 30833792]; WDR3 (IntAct/BioGRID) [PMID 30833792]; WRAP53 (BioGRID) [PMID 33961781]; XIAP (BioGRID) [PMID 22304967]; XRCC5 (IntAct/BioGRID) [PMID 17283121, 27684187, 30833792]; XRCC6 (IntAct/BioGRID) [PMID 17283121, 27684187, 30833792]; ZBTB33 (BioGRID) [PMID 21670201]; ZFAT (BIND) [PMID 16007074]; ZNF34 (BioGRID) [PMID 32296183]; ZNF44 (BioGRID) [PMID 33961781]; ZNF747 (BioGRID) [PMID 33961781].
TCF7L2 is in a complex with CTNNB1 (CORUM) [PMID 17072303, 22699938]; FERMT2 (CORUM) [PMID 22699938].